positive regulation of glutathione biosynthetic process
Macaca mulatta, Gene Ontology annotations

Any process that activates or increases the frequency, rate or extent of glutathione biosynthetic process.

Identifier: GO:1903788
Synonyms: positive regulation of glutathione anabolism; positive regulation of glutathione biosynthesis; positive regulation of glutathione formation; positive regulation of glutathione synthesis; up regulation of glutathione anabolism; up regulation of glutathione biosynthesis
Parent terms: is a positive regulation of biosynthetic process; is a regulation of glutathione biosynthetic process
Regulates: positively regulates glutathione biosynthetic process
Aspect: biological process
Evidence codes: IEA electronic annotation

Genes annotated directly (1):
- NFE2L2 (NFE2 like bZIP transcription factor 2): involved in, IEA
